synaptic transmission, GABAergic
Xenopus tropicalis, Gene Ontology annotations

The vesicular release of gamma-aminobutyric acid (GABA). from a presynapse, across a chemical synapse, the subsequent activation of GABA receptors at the postsynapse of a target cell (neuron, muscle, or secretory cell) and the effects of this activation on the postsynaptic membrane potential and ionic composition of the postsynaptic cytosol. This process encompasses both spontaneous and evoked release of neurotransmitter and all parts of synaptic vesicle exocytosis. Evoked transmission starts with the arrival of an action potential at the presynapse.

Identifier: GO:0051932
Synonyms: GABAergic synaptic transmission; synaptic transmission, GABA mediated; synaptic transmission, gamma-aminobutyric acid mediated; synaptic transmission, gamma-aminobutyric acid-ergic
Parent terms: is a chemical synaptic transmission
Aspect: biological process
Evidence codes: IBA biological aspect of ancestor

Genes annotated directly: involved in, IBA (19):
- gabra1 (gamma-aminobutyric acid (GABA) A receptor, alpha 1)
- gabra2 (gamma-aminobutyric acid (GABA) A receptor, alpha 2)
- gabra3 (gamma-aminobutyric acid (GABA) A receptor, alpha 3)
- gabra5 (gamma-aminobutyric acid (GABA) A receptor, alpha 5)
- gabra6 (gamma-aminobutyric acid (GABA) A receptor, alpha 6)
- gabrb1 (gamma-aminobutyric acid (GABA) A receptor, beta 1)
- gabrb2 (gamma-aminobutyric acid type A receptor beta2 subunit)
- gabrb3 (gamma-aminobutyric acid (GABA) A receptor, beta 3)
- gabrd (gamma-aminobutyric acid (GABA) A receptor, delta)
- gabrg2 (gamma-aminobutyric acid (GABA) A receptor, gamma 2)
- gabrg3 (gamma-aminobutyric acid (GABA) A receptor, gamma 3)
- gabrp (gamma-aminobutyric acid (GABA) A receptor, pi)
- gabrr1 (gamma-aminobutyric acid (GABA) A receptor, rho 1)
- gabrr3 (gamma-aminobutyric acid (GABA) A receptor, rho 3 (gene/pseudogene))
- LOC100486148 (gamma-aminobutyric acid receptor subunit rho-2)
- LOC100490720
- LOC100496398 (gamma-aminobutyric acid type A receptor subunit theta)
- LOC101735178 (gamma-aminobutyric acid receptor subunit rho-1)
- LOC116410948 (gamma-aminobutyric acid receptor subunit rho-1-like)
